ZNF836 human tf ARCHS4 coexpression
Homo sapiens, Enrichr library ARCHS4 TFs Coexp

Set type: genes whose expression correlates most with the named gene across public RNA-seq samples
Resource: http://amp.pharm.mssm.edu/archs4

Genes (299):
RTEL1, ARB2A, RPL5P34, RPL32P1, RPS27P29, BACH2, NABP1, CEP76, AC005251.3, BCAP29, RP11-25I15.1, PAQR7, RHD, TCF23, AP000687.1, TIAM2, SLC25A48, SHOX, TSEN15, RP1-191J18.65, SPATA4, ME2, TIGD5, CMTR2, TRIM73,
CD300A, AC006445.6, RPL26P19, ATAD3C, RP11-346D6.4, TTPAL, ZNF774, SLC25A51, PKD2L2, RBBP6, AC016708.2, NUGGC, AC241585.1, RPL32P33, CTD-2192J16.15, MOGAT3, RPL5P30, GBP1P1, RPL21P39, LETM2, RPL10P15, ABHD1, ATP5MGP3, RP11-464D20.2, DHRS3,
BTBD7P1, MTHFR, PIGB, MANSC1, RPL12P10, RBM20, CMB9-22P13.1, CCDC170, HSPA8P1, RP11-583F2.1, RP11-95P9.1, CSF2RA, RP11-4M23.4, FAM107A, HTATSF1P1, IKZF3, ZBTB3, H3P16, ENSA, SNRNP35, ONECUT3, PMVK, FTH1P16, PLD5, FAM184B,
MRLN, RPL12P15, PCDHA5, AC087163.2, CTD-2369P2.12, MTSS1, MARVELD2, RP11-292B8.2, MICB, CPEB1, COMMD4, RP11-597D13.7, RP11-52B19.10, MLLT3, NEK8, AC241377.1, GPR35, KANSL1L, GLRA1, ZNF71, ARHGEF26, RNF122, MEI1, RPL19P14, EEF1A1P7,
VRK3, RP11-258C19.4, NTNG1, C12orf60, RP11-524O24.2, VPS50, KLLN, MCMDC2, PRR5L, GDAP2, NRBP2, ASPA, COA8, BMPR1B, H3P36, RPL37AP8, RP11-9E13.4, POLR1C, RP11-436H11.1, CCNDBP1, RP11-544A12.5, H4C15, RPL12P11, TSHZ1, TMPRSS7,
SP140L, BLOC1S4, MARCHF6, MED13, RPL14P1, ZNF404, ZBTB8A, RAB12, RP11-24B13.2, ZNF790, TSR2, AC004813.1, RP11-358L22.2, RP11-166B2.1, PHC3, IRF1, FGFBP2, AC074019.2, CIAO2B, KMT2A, RP11-288H12.3, METAP1D, RBM41, RP11-349N19.2, TXK,
RP11-447H19.4, CHST5, SUGT1P2, NOG, OR4A14P, ZNF224, C8orf76, CTD-2248H3.1, KAT14, ACTG1P17, STYX, SLC35F1, MACC1, LSM10, RP11-346I3.2, HS3ST1, APOBEC3D, FUT1, ANKZF1, OXA1L, MAGEA10, RP11-484L7.1, RPL23AP43, SLC26A8, ZNF414,
CATSPER2, DNPH1, HOATZ, SEC14L3, KCNA7, FOXL2NB, RPL26P37, TBC1D10C, ZNF580, RILPL1, SEC14L4, ZNF366, ABCC6, RSKR, ZNF611, YIPF2, CTC-454I21.3, RP4-800M22.4, CEP43, STAG3L1, MARCKSL1P2, DBT, EML6, LRTOMT, ZNF208,
DNAAF10, C11orf98, DENND2D, AC007563.4, UST, HDIP1, RP11-812I20.2, NOVA2, RP11-693N9.2, ZNF384, TRNT1, NOX4, PDZD7, RP11-113I24.1, MRPL14, AC079834.1, SENP5, PLAC8, SPAAR, PLEKHA3, RBM39, RP11-274B21.1, NUCLEOLINP1, RP11-114H7.1, WIPF3,
ZHX1-C8orf76, ATP6V0C, ZIM3, EPS15L1, DHX40P1, RP11-694O4.1, AC073264.10, FAM124A, RP11-809N15.3, DAZAP1, SGK3, KCNJ2, RP1-278E11.3, SETD9, FTH1P7, ZBP1, U47924.6, ALKBH6, RP11-617J18.1, PCDH11Y, NHLRC2, MAEA, PDE11A, ERVK3-1, RP11-93O17.2,
MAST4, UBIAD1, RUBCNL, Z97634.3, PRKN, RPL10AP6, RP13-977J11.5, WTIP, MGC2752, RP11-531F16.3, GUSBP3, LYLDT1, MTHFD2P1, ZNF329, CD79B, FAM74A4, INGX, TBCAP1, SLC60A2P1, RPS13P2, ATP5MG, RPL18AP16, PHF11, ZNF844, AP4M1,
CNPY4, RP4-725G10.3, RPL6P27, MITD1, RP11-345J4.6, RP11-628J14.1, GTF2IP13, RP11-15E1.6, EIF5B, ANKRD30B, RP11-229P13.2, RP11-563H6.1, FHIT, AC073333.1, SLITRK2, WAS, FOXP1, LPO, RP4-575N6.2, RP11-296P7.4, BTN3A2, PARD6G, FTLP3, TRBV13
